Transcription factor: ZNF385C (zinc finger protein 385C)
Species: Homo sapiens
Database: ChEA3 tissue library, colon
Content: genes co-expressed with the factor in samples of this tissue

Co-expressed genes (300):
RP11-586D19.1, CFAP92, NOS2P3, ZNF891, FRRS1L, C2orf92, CTD-2311M21.2, TPTE2P2, ZNF383, FAM153CP, SLC47A1, NANOG, RP11-307A17.2, CFAP74, PGBD4, GTF2IP7, CYP4F8, CACNG8, MCF2L2, SSTR2, FAM186A, ZNF445, KIAA2012, LLNLF-187D8.1, SLC36A2,
TSPAN10, FAM227A, SLC19A4P, SCD5, SAG, PKD2L2, ZNF382, MTO1, ZNF774, WHAMMP3, CACNA1A, ZBTB8B, MYLK3, CYB5R5, CARD14, LASP1NB, RP5-1063M23.3, ZSCAN30, SLITRK5, CCDC122, ZYG11A, TTC7B, SLC35E3, SCN1A, CHRNB4,
ZNF765, TMEM192, ZNF26, ZNF19, SVOP, RP11-58E21.1, MORN3, CFAP251, CCL16, SHISA9, CYP17A1, PCDHA4, RP11-624J6.2, RP11-169L17.3, TMEM213, RAD51D, KIF6, TMEM78, TNR, CCDC144A, ZFP42, TCTN2, PLEKHD1, ZNF675, HTN1,
KCNB1, ZNF713, MAGI2, DMC1, SRD5A1, AC110926.4, ARHGAP28, FAM228B, ZNF793, RP1-274L7.4, INTU, DNAL1, ZNF667, TCF23, PKD1L2, CFAP107, RBM22P2, CRPPA, HNRNPA1P54, ZKSCAN3, CA14, LINC00680, TOGARAM2, AACS, ZNF716,
RP5-1000K24.2, RIPPLY3, SLC16A10, ACBD7, CA5B, FAM47E, CLN5, USP8, WTIP, PDE11A, CTB-167G5.6, SLC1A6, ADAM32, ANKRD20A19P, RP11-77H9.1, CYP1A2, AC005281.1, KLRD1, ZNF766, CEACAM22P, CRX, RSKR, ADGRD2, KYNU, TCAF2,
AP006285.1, AP006285.2, GALR1, SLC36A3, ZNF826P, SLC4A8, RPS6KA5, ZNF562, ATXN3, C2orf81, KCNA7, FGF13, YWHAQP5, NPAP1, TRUB2, C12orf60, LDHAL6CP, MGAT4C, FER1L5, CCDC38, SFTPB, SV2B, SEC14L6, TRIM73, RILPL1,
AC156455.2, ZNF829, TRMT9B, KIR3DX1, CFAP97D1, OLA1P3, TTC34, AC073333.1, CCDC30, ZNF527, CDKL5, WDPCP, CFAP69, ZNF101, RP5-859M6.1, RP11-507M3.1, NPFFR1, RP11-646I6.3, SCAND2P, NKAP, ZNF788P, RP11-483G21.3, CYP46A1, GLB1L3, SPTLC3,
CHST6, CACNB4, L2HGDH, CSPG4P12, TCTN1, SLC7A14, WDR31, CIMIP5, CTD-2554C21.2, ZNF850, CALN1, USP49, RP11-515E23.1, XKR4, ATP5F1AP10, YIPF4, SCLY, ZNF431, A2ML1, FAM221A, AP4S1, TPTEP1, ADCY2, TRIM72, RP11-111M22.2,
P2RX5-TAX1BP3, GUSBP5, CSMD3, ZNF8, CNR2, PXMP4, LCLAT1, ZNF426, PDZD7, ZNF813, ERICH3, METTL6, AP002962.1, ASB3, OPRM1, RHD, PSPN, FBXO15, CFAP221, ZNF493, ZNF554, ZNF225, MED28, RP11-454P7.3, IFT38,
HYDIN, FTO, BSND, ZC3H11D, ZNF37BP, CYP3A43, TMPRSS11B, TMEM231, SCART1, PPP5D1P, TERB1, DNAAF1, RP11-74M13.4, PNLIPRP1, XRCC2, FBXW12, CA6, HTN3, GOLGA8R, RP11-266L9.1, KAT7, PUS7L, AC008132.13, SCRG1, CECR7,
ZNF333, ERVW-1, ZFP14, ZBTB8A, EFCAB6, DENND2C, ST8SIA5, SNTN, TPH2, ADAMTS16, MYCBPAP, LYRM4, RNFT2, TP63, RAD9B, PLEKHA5, OR11A1, ABRAXAS1, TMC2, MLANA, ZNF99, ODAPH, AS3MT, MYO15A, ZNF726,
SRGAP1, FAM241A, CCDC125, LRRD1, VWA5B1, GRM6, ZNF419, ZNF506, ANKRD20A3P, RP11-484L7.2, KCNG4, ORC6, XKR5, BX004987.1, POLN, PAAF1, RP11-809N15.3, UNC13C, ARHGAP22, CNDP1, MTRFR, CYSLTR1, ZNHIT3, OR7D2, DRAXIN
